# MEDROXYPROGESTERONE ACETATE

Organism: Homo sapiens
Source: DGIdb

Targets (9):
- PGR (progesterone receptor): agonist; ChEMBL, GuideToPharmacology
- RORC (RAR related orphan receptor C): DTC
- NPSR1 (neuropeptide S receptor 1): DTC
- ALDH1A1 (aldehyde dehydrogenase 1 family member A1): DTC
- CXCL8 (C-X-C motif chemokine ligand 8): NCI
- NFE2L2 (NFE2 like bZIP transcription factor 2): DTC
- ERG (ETS transcription factor ERG): DTC
- AR (androgen receptor): DTC
- CYP3A4 (cytochrome P450 family 3 subfamily A member 4): DTC
